Organism: Homo sapiens
Source: Enrichr library Virus-Host PPI P-HIPSTer 2020
Set type: human proteins that interact, or are predicted to interact, with a virus or viral protein
Resource: http://phipster.org/

Genes (68):
ABCA1, ABCA10, ABCA12, ABCA13, ABCA2, ABCA3, ABCA5, ABCA6, ABCA7, ABCA8, ABCA9, ABCB1, ABCB11, ABCB4, ABCB5, ABCB8, ABCB9, ABCC1, ABCC10, ABCC11, ABCC12, ABCC2, ABCC3, ABCC5, ABCC6,
ABCC8, ABCC9, ABCD2, ABCE1, ABCF2, ABCG1, ABCG2, ABCG4, ABCG5, ABCG8, APP, ATM, BAG3, BRCA1, CBL, CDK2, CFTR, CSNK2A1, ESR1, EZR, FN1, GRB2, GSK3B, HSPA4, HSPA5,
ISG15, NBR1, OPA1, RAD23B, SQSTM1, SRC, STAT1, SUMO1, SUMO2, TAP1, TAP2, TERF2, TK1, UBB, UBC, UBD, VCAM1, VCP

Set: Human adenovirus 34 maturation protein IVa2 (gene: IVa2)
